Set: MP_INCREASED_CARDIOMYOCYTE_APOPTOSIS
Species: Mus musculus
Database: MSigDB 2026.2.Mm, Mammalian Phenotype Ontology
Description: increase in the number of cardiac muscle cells undergoing programmed cell death
Exact source: MP:0003222

Members (46):
- Actc1 (actin, alpha, cardiac muscle 1)
- Adm (adrenomedullin)
- Aifm1 (apoptosis-inducing factor, mitochondrion-associated 1)
- Atpaf1 (ATP synthase mitochondrial F1 complex assembly factor 1)
- Bag3 (BCL2-associated athanogene 3)
- Calcrl (calcitonin receptor-like)
- Calr (calreticulin)
- Casp3 (caspase 3)
- Casp8 (caspase 8)
- Chd7 (chromodomain helicase DNA binding protein 7)
- Cirbil (cardiac injury related BCLAF1-inhibiting lncRNA)
- Creg1 (cellular repressor of E1A-stimulated genes 1)
- Cxadr (coxsackie virus and adenovirus receptor)
- Dsg2 (desmoglein 2)
- Erp44 (endoplasmic reticulum protein 44)
- Fgf2 (fibroblast growth factor 2)
- Hdac2 (histone deacetylase 2)
- Hexim1 (hexamethylene bis-acetamide inducible 1)
- Hmox1 (heme oxygenase 1)
- Inpp5f (inositol polyphosphate-5-phosphatase F)
- Ivns1abp (influenza virus NS1A binding protein)
- Map3k1 (mitogen-activated protein kinase kinase kinase 1)
- Mapk1 (mitogen-activated protein kinase 1)
- Mapk8 (mitogen-activated protein kinase 8)
- Mir214 (microRNA 214)
- Myh10 (myosin, heavy polypeptide 10, non-muscle)
- Myh6 (myosin, heavy polypeptide 6, cardiac muscle, alpha)
- Nol3 (nucleolar protein 3 (apoptosis repressor with CARD domain))
- Nos3 (nitric oxide synthase 3, endothelial cell)
- Ppp2r5c (protein phosphatase 2, regulatory subunit B', gamma)
- Ppp3r1 (protein phosphatase 3, regulatory subunit B, alpha isoform (calcineurin B, type I))
- Rap1gds1 (RAP1, GTP-GDP dissociation stimulator 1)
- Rasa1 (RAS p21 protein activator 1)
- Sirt7 (sirtuin 7)
- Slc8a1 (solute carrier family 8 (sodium/calcium exchanger), member 1)
- Sod2 (superoxide dismutase 2, mitochondrial)
- Sos1 (SOS Ras/Rac guanine nucleotide exchange factor 1)
- Sptbn1 (spectrin beta, non-erythrocytic 1)
- Stat1 (signal transducer and activator of transcription 1)
- Tcap (titin-cap)
- Terc (telomerase RNA component)
- Trim54 (tripartite motif-containing 54)
- Ube4b (ubiquitination factor E4B)
- Uvrag (UV radiation resistance associated gene)
- Xirp2 (xin actin-binding repeat containing 2)
- Ywhaq (tyrosine 3-monooxygenase/tryptophan 5-monooxygenase activation protein theta)
